Regulon: WRKY15 binding targets (part 3 of 3)
Species: Arabidopsis thaliana
Database: Plant Cistrome DAP-seq (O'Malley et al. 2016)
Family: WRKY
Product: WRKY DNA-binding protein 15
GEO sample: GSM1925686
Assay: DAP-seq on native, methylated leaf genomic DNA
Peaks: 22672
Target rule: peak summit from 1,000 bp upstream to 200 bp downstream of the gene start

Genes with a peak near their start, continued:
AT5G43960, AT5G44065, AT5G44090, AT5G44230, AT5G44265, AT5G44290, AT5G44306, AT5G44375, AT5G44380, AT5G44400, AT5G44410, AT5G44470, AT5G44490, AT5G44550, AT5G44565, AT5G44568, AT5G44575, AT5G44585, AT5G44590, AT5G44600, AT5G44660, AT5G44720, AT5G44730, AT5G44820, AT5G44900,
AT5G44910, AT5G44920, AT5G44940, AT5G44970, AT5G44990, AT5G45000, AT5G45020, AT5G45060, AT5G45240, AT5G45280, AT5G45310, AT5G45410, AT5G45440, AT5G45480, AT5G45490, AT5G45510, AT5G45540, AT5G45580, AT5G45660, AT5G45670, AT5G45730, AT5G45760, AT5G45780, AT5G45840, AT5G45910,
AT5G45920, AT5G46070, AT5G46090, AT5G46130, AT5G46260, AT5G46450, AT5G46510, AT5G46520, AT5G46580, AT5G46650, AT5G46780, AT5G46871, AT5G46910, AT5G46950, AT5G46960, AT5G47229, AT5G47290, AT5G47300, AT5G47380, AT5G47390, AT5G47600, AT5G47700, AT5G47710, AT5G47730, AT5G47740,
AT5G47790, AT5G47800, AT5G47860, AT5G47940, AT5G47950, AT5G47980, AT5G48130, AT5G48140, AT5G48175, AT5G48320, AT5G48370, AT5G48430, AT5G48440, AT5G48500, AT5G48540, AT5G48605, AT5G48640, AT5G48650, AT5G48657, AT5G48660, AT5G48675, AT5G48680, AT5G48690, AT5G48700, AT5G48730,
AT5G48740, AT5G48750, AT5G48770, AT5G48780, AT5G48830, AT5G48960, AT5G49170, AT5G49420, AT5G49525, AT5G49555, AT5G49580, AT5G49665, AT5G49680, AT5G49760, AT5G49780, AT5G49920, AT5G49990, AT5G50000, AT5G50030, AT5G50120, AT5G50136, AT5G50140, AT5G50220, AT5G50310, AT5G50860,
AT5G50880, AT5G50890, AT5G50930, AT5G50940, AT5G51030, AT5G51055, AT5G51160, AT5G51180, AT5G51260, AT5G51270, AT5G51280, AT5G51300, AT5G51340, AT5G51380, AT5G51400, AT5G51410, AT5G51470, AT5G51510, AT5G51520, AT5G51570, AT5G51590, AT5G51620, AT5G51680, AT5G51730, AT5G51800,
AT5G51830, AT5G51880, AT5G51910, AT5G52140, AT5G52220, AT5G52530, AT5G52545, AT5G52750, AT5G52800, AT5G52810, AT5G52815, AT5G52820, AT5G52840, AT5G52850, AT5G52882, AT5G52890, AT5G52965, AT5G52970, AT5G52975, AT5G53030, AT5G53050, AT5G53070, AT5G53080, AT5G53110, AT5G53260,
AT5G53320, AT5G53330, AT5G53486, AT5G53592, AT5G53710, AT5G53720, AT5G53742, AT5G53910, AT5G53940, AT5G53990, AT5G54050, AT5G54062, AT5G54067, AT5G54100, AT5G54170, AT5G54215, AT5G54220, AT5G54240, AT5G54350, AT5G54370, AT5G54460, AT5G54480, AT5G54620, AT5G54700, AT5G54720,
AT5G54760, AT5G54780, AT5G54820, AT5G54850, AT5G54855, AT5G54860, AT5G54930, AT5G55055, AT5G55056, AT5G55060, AT5G55100, AT5G55131, AT5G55132, AT5G55150, AT5G55350, AT5G55440, AT5G55460, AT5G55560, AT5G55600, AT5G55610, AT5G55790, AT5G55830, AT5G55860, AT5G55960, AT5G55970,
AT5G55980, AT5G56020, AT5G56075, AT5G56200, AT5G56350, AT5G56369, AT5G56452, AT5G56570, AT5G56690, AT5G56745, AT5G56770, AT5G56800, AT5G56850, AT5G56890, AT5G56940, AT5G56960, AT5G57000, AT5G57035, AT5G57040, AT5G57200, AT5G57230, AT5G57400, AT5G57500, AT5G57535, AT5G57580,
AT5G57700, AT5G57720, AT5G57747, AT5G57750, AT5G57760, AT5G57820, AT5G57960, AT5G58000, AT5G58110, AT5G58330, AT5G58340, AT5G58375, AT5G58412, AT5G58450, AT5G58530, AT5G58610, AT5G58660, AT5G58720, AT5G58740, AT5G58750, AT5G58784, AT5G58787, AT5G58800, AT5G59050, AT5G59055,
AT5G59060, AT5G59070, AT5G59170, AT5G59190, AT5G59260, AT5G59270, AT5G59330, AT5G59410, AT5G59450, AT5G59490, AT5G59500, AT5G59540, AT5G59600, AT5G59650, AT5G59662, AT5G59670, AT5G59680, AT5G59700, AT5G59770, AT5G59790, AT5G59940, AT5G59945, AT5G59990, AT5G60000, AT5G60010,
AT5G60250, AT5G60260, AT5G60270, AT5G60280, AT5G60310, AT5G60320, AT5G60350, AT5G60380, AT5G60390, AT5G60400, AT5G60470, AT5G60520, AT5G60530, AT5G60553, AT5G60570, AT5G60615, AT5G60710, AT5G60720, AT5G60750, AT5G60760, AT5G61180, AT5G61260, AT5G61370, AT5G61390, AT5G61400,
AT5G61470, AT5G61490, AT5G61540, AT5G61550, AT5G61560, AT5G61660, AT5G61865, AT5G61970, AT5G61990, AT5G62060, AT5G62130, AT5G62140, AT5G62150, AT5G62200, AT5G62260, AT5G62300, AT5G62340, AT5G62420, AT5G62440, AT5G62460, AT5G62510, AT5G62550, AT5G62560, AT5G62610, AT5G62620,
AT5G62660, AT5G62710, AT5G62770, AT5G62860, AT5G62930, AT5G63020, AT5G63040, AT5G63080, AT5G63085, AT5G63145, AT5G63150, AT5G63168, AT5G63170, AT5G63180, AT5G63195, AT5G63200, AT5G63340, AT5G63410, AT5G63490, AT5G63500, AT5G63830, AT5G63900, AT5G63930, AT5G64100, AT5G64120,
AT5G64130, AT5G64180, AT5G64190, AT5G64395, AT5G64400, AT5G64401, AT5G64540, AT5G64541, AT5G64590, AT5G64790, AT5G64820, AT5G64830, AT5G64850, AT5G65130, AT5G65166, AT5G65180, AT5G65220, AT5G65320, AT5G65340, AT5G65440, AT5G65480, AT5G65490, AT5G65495, AT5G65500, AT5G65533,
AT5G65535, AT5G65540, AT5G65580, AT5G65600, AT5G65610, AT5G65620, AT5G65860, AT5G65880, AT5G65910, AT5G65920, AT5G65925, AT5G65950, AT5G65980, AT5G66053, AT5G66060, AT5G66070, AT5G66080, AT5G66090, AT5G66120, AT5G66240, AT5G66250, AT5G66270, AT5G66330, AT5G66340, AT5G66370,
AT5G66390, AT5G66430, AT5G66480, AT5G66490, AT5G66500, AT5G66530, AT5G66590, AT5G66600, AT5G66670, AT5G66675, AT5G66790, AT5G66860, AT5G66900, AT5G66910, AT5G66950, AT5G67000, AT5G67010, AT5G67020, AT5G67040, AT5G67220, AT5G67340, AT5G67350, AT5G67410, AT5G67411, AT5G67455,
AT5G67490, AT5G67610, AT5G67630, AT5MAT, ATAF1, AtATG18a, ATAUX2-11, ATB BETA, ATB' GAMMA, ATBET12, ATBETAFRUCT4, ATBFRUCT1, ATCHX7, ATCRT1, ATCS, ATCSA-1, ATE1, ATECP31, ATERDJ2B, ATG18B, ATG18D, ATG2, ATG8H, ATGA2OX1, ATGLR1.2,
ATHAL3B, AtHB23, ATHM2, AtIPCS2, ATK2, ATL15, ATL2, ATL3, ATL9, ATM1, ATM2, ATMND1, ATMYC1, ATOBGM, ATPC2, ATPMEPCRC, ATPQ, ATR1, ATR2, ATS1, ATS2, ATSAC1B, ATSIK, ATSK12, ATSYTF,
ATU2AF35A, AtVEX1, ATXR5, ATYKT62, AUD1, AUG1, AUG5, AUL1, AVA-P4, AXR4, AXS1, AZG1, AZG2, B120, B70, B73, BAG7, BAK1, BAM4, BAM7, BAP2, BARD1, BASS2, BBM, BBX15,
BBX30, BBX32, BBX8, BCA6, BET9, BETAG4, BFT, BG1, BG3, BGAL12, BGAL16, BGAL17, BGAL3, BGLU16, BGLU27, BGLU3, BGLU36, BGLU44, BGLU46, BGLU7, BHLH100, BHLH32, bHLH39, BHLH92, BIA1,
BIK1, BIL4, BIN2, BIN4, BIP2, BIR1, BLH11, BLH3, BLI, BME3, BOB1, BOR1, BPC3, BPEp, BPM5, BPS1, BPS3, BRG2, BRIZ1, BRIZ2, BRK1, BRL1, BRM, BSK1, BSK10,
BSK11, BSK2, BSK4, BSK6, BSK7, BSK8, BSL1, BSU1, BTI1, BUB3.1, BUD2, BXL3, BZIP17, bZIP19, bZIP2, BZIP28, BZIP49, BZIP60, bZIP75, BZO2H1, C/VIF1, CA2, CAD1, CAD6, CAD9,
CAF1b, CalS7, CAM2, CAM3, CAM9, CAMS1, Cand1, Cand6, CARA, CARB, CaS, CASP2, CASP3, CASP4, CASP5, CAT2, CAT8, CAT9, CAX1, CAX4, CAX5, CB5-A, CB5-C, CB5-E, CB5LP,
CBL6, CBL7, CBP60G, CBR, CBSX4, CCA1, CCB4, CCOAMT, CCoAOMT1, CCP3, CCR1, CCR2, CCR3, CCR4, CCS52A2, CCX4, CDC45, CDC6, CDI, CDKB2;1, CDL1, CDPK19, CDPK6, CDPMEK, CDS1,
CEF, CEN2, CEP1, CER10, CER2, CER4, CER7, CERK1, CES101, CESA5, CFM2, CGL1, CHI, CHIA, ChiC, CHL-CPN10, CHR1, CHR17, chr31, CHX12, CHX16, CHX18, CHX20, CHX26, CHX27,
CHX6A, CHX9, CHY1, CID10, CID5, CID6, CINV1, CINV2, CIPK13, CIPK21, CIPK22, CK1, CKB3, CKI1, ckl12, CKL13, ckl4, CKX2, CKX4, CKX5, CKX6, CLE1, CLE13, CLE14, CLE17,
CLE18, CLE3, CLE41, CLE43, CLE44, CLE5, CLE6, CLF, CLL1, CLPB2, CLPP5, CLPP6, CLT1, CLT3, CLV1, CM2, CM3, CML37, CMPG1, CNBT1, CNGC10, CNGC11, CNGC14, CNGC16, CNGC17,
CNGC3, CNGC6, CNGC8, CNI1, CNX2, CNX5, CO, COBL1, COBL11, COBL5, COBL7, COPT5, COPT6, COR413-PM2, COS1, COV1, CP1, CP12-1, CP12-3, CP31B, CPB, CPC, CPFTSY, CPI1, CPK2,
CPK22, CPK23, CPK30, CPK31, CPK32, CPK5, CPK6, CPK7, CPK9, CPL2, Cpn60beta4, CPT, cPT1, CR4, CRCK1, CRCK3, CRF2, CRK10, CRK11, CRK13, CRK14, CRK15, CRK18, CRK19, CRK2,
CRK20, CRK23, CRK24, CRK25, CRK26, CRK27, CRK28, CRK29, CRK3, CRK31, CRK32, CRK34, CRK36, CRK37, CRK38, CRK5, CRK6, CRL, CRL2, CRLK2, CRR2, CRR22, CRR28, CRR4, CRT3,
CS26, CSLA02, CSLA10, CSLA14, CSLB01, CSLB04, CSLC5, CSLD5, CSLE1, CSN5A, CSN5B, CSN6B, CTC1, CTEXP, CTF2A, CTF2B, CTR1, CUC3, CW9, CWINV2, CWLP, CXE12, CXE13, CXE20, CYCA2;3,
CYCB2;2, CYCB2;4, CYCD2;1, CYCD3;1, CYCD3;3, CYCP2;1, CYCP4;3, CYCT1;3, CYCT1;4, CYN, CYP38, CYP59, CYP704A1, CYP704A2, CYP705A1, CYP705A12, CYP705A13, CYP705A2, CYP705A20, CYP705A21, CYP705A22, CYP705A23, CYP705A25, CYP705A27, CYP705A28,
CYP705A30, CYP705A33, CYP705A4, CYP705A5, CYP705A6, CYP705A8, CYP705A9, CYP706A1, CYP706A7, CYP708A3, CYP709B3, CYP71, CYP710A1, CYP711A1, CYP715A1, CYP718, CYP71A14, CYP71A18, CYP71A20, CYP71A21, CYP71A22, CYP71A23, CYP71B14, CYP71B2, CYP71B21,
CYP71B23, CYP71B24, CYP71B26, CYP71B30P, CYP71B32, CYP71B34, CYP71B7, CYP71B9, CYP721A1, CYP72A14, CYP72A8, CYP76C2, CYP76C4, CYP76C7, CYP76G1, CYP77A4, CYP77A6, CYP78A8, CYP81D3, CYP81D5, CYP81D7, CYP81D8, CYP81H1, CYP81K1, CYP81K2,
CYP82C2, CYP82C3, CYP82C4, CYP83A1, CYP83B1, CYP86A2, CYP86A4, CYP94B1, CYP94D1, CYP96A10, CYP96A13, CYP96A15, CYP96A5, CYSB, CYSC1, CYT1, CZF1, D2HGDH, DA1, DABB1, DAF1, DAN1, DAR3, DAR5, DAR6,
DAR7, DBR1, DCAF1, DCL1, DCL2, DCP5, DD46, DDB1A, DDI1, DEG2, DEG5, DEL1, DEL3, DES-1-LIKE, DFO, DFR, DG1, DGAT3, DGK2, DHAR1, DHAR3, DHDPS2, DIC2, DIN10, DIN2,
DIN9, DIP2, DIT2.1, DL1, DL1B, DL1C, DLAH, DME, DMP1, DMP2, DMP7, DMS11, DMT2, DOF2, DOF4.4, DOF4.7, DOGT1, DOT4, DPA4, DPB, DPMS1, DR4, DRB5, DRD1, DREB19,
DREB2C, DRIP1, DRNL, DRP4A, DRT101, DSEL, DSS1(V), DTX1, DUF2, DUF4, DUF6, DUO1, DUR3, DUT1, DWA2, DWF4, DWF5, EBS1, EC1.4, ECA2, ECHIA, ECR1, ECT7, EDA11, EDA16,
EDA18, EDA21, EDA24, EDA3, EDA30, EDA36, EDA39, EDA6, EDA8, EDL1, EDL3, EDR1, EDS5, EER4, EFR, EIF3G1, EIF3G2, EIF4B1, EIF4B2, eIFiso4G1, ELC-Like, ELF4, ELF4-L1, ELF4-L4, ELF5A-3,
EM1, emb1027, EMB1290, EMB1303, emb1381, EMB1444, emb1513, EMB1687, emb1703, EMB1789, emb1967, EMB2024, emb2170, emb2204, EMB2421, emb2726, emb2731, emb2739, EMB2744, emb2746, EMB2763, EMB2766, EMB2768, EMB2785, EMB2788,
EMB3105, EMB3113, EMB3123, EMB3127, EMB3129, EMB3137, EMB3144, EMB3147, EML1, EML3, ENDO2, ENDO5, ENGase85A, ENO1, ENODL22, ENODL5, ENODL6, ENODL9, ENP, ENT1, ENT4, EP1, EP3, EPC1, EPF1,
ERCC1, ERD1, ERD5, ERF14, ERF15, ERF2, ERF53, ERF9, ERO1, ERO2, ERS, ESP, ET2, ETFQO, ETG1, EXL7, EXLA3, EXO70A1, EXO70A3, EXO70B1, EXO70B2, EXO70C1, EXO70C2, EXO70E2, EXO70F1,
EXO70H1, EXO70H2, EXO70H4, EXO70H7, EXPA14, EXPA21, EXPA23, EXPA4, EXPA9, EXPB1, EXT4, EYA, FAB1, FAH1, FAMT, FAS4, FBA1, FBH1, FBH3, FBL17, FBS3, FBW2, FCLY, FD3, FdC1,
FDM1, FDM3, FDM4, Fes1A, Fes1B, FEY, FEZ, FH19, FH4, Fh5, FH8, FHY3, FIM1, FK, FKBP15-2, FKF1, FLA14, FLK, FLS2, FLS4, FLU, FMN/FHY, FMO GS-OX1, FMO GS-OX5, FOLK,
FQR1, FRD3, FRK1, FRL1, FRO3, FRS4, FRS5, FRU, FSD3, FTM1, FTSH1, FTSZ1-1, FUS3, FUT10, FUT12, FUT2, FUT4, FUT5, FUT6, FYD, FZR2, G-TMT, G18F, G3Pp2, G3Pp3,
G6PD4, GA2OX4, GA2OX6, GAD4, GalAK, GALS3, GAMMA CAL1, GAMMA-H2AX, GAMT2, GAPA-2, GAPC2, GASA1, GASA5, GAT1_2.1, GATA10, GATA13, GATA14, GATA16, GATA3, GATA6, GATL2, GAUT6, GAUT7, GB1, GBF1,
GCD1, GCL2, GCP4, GCS1, GCT, GDPD5, GEA6, GER1, GER2, GFAT, GGH2, GGPS4, GGT1, GH3.17, GH3.3, GH3.9, GH9B1, GH9B16, GH9B17, GH9B5, GH9B6, GH9C1, GIL1, GK-1, GL2,
GL22, GL3, GLB1, GLB3, GLIP4, GLIP5, GLOX1, GLP10, GLP5, GLP6, GLP9, GLR1.1, GLR1.3, GLR2.1, GLR2.3, GLR2.4, GLR2.5, GLR2.6, GLR2.9, GLR3.3, GLTP2, GLU2, GLY3, GLYI8, GMD1,
GMII, GNA1, GNC, GolS4, GONST4, GORK, GOS11, GOX2, GOX3, GPAT1, GPAT3, GPAT4, GPAT6, GPAT9, GPCR, GPP1, GPX2, GPX3, GPX8, GR-RBP5, GR-RBP6, GRF6, GRF7, GRF8, GRI,
GRL, GRP-3, GRP14, GRP17, GRP19, GRP2B, GRP3S, GRP4, GRP5, GRX480, GRXC1, GS2, GSA1, GSA2, GSK1, GSL09, GSO1, GSR 1, GSR2, GSTF10, GSTF6, GSTF7, GSTL1, GSTT2, GSTT3,
GSTU10, GSTU12, GSTU22, GSTU23, GSTU28, GSTU3, GSTU5, GSTU8, GSTZ1, GTE3, GTE7, GTG1, GTR1, GTR2, GUN1, GUT2, HA1, HA7, HAC4, HAC5, HAE, HAG2, HAM2, HAOX1, HAOX2,
HAP13, HAP6, HAP8, HAT3, HAT9, HB-1, HB-2, HB-7, HB17, HB18, HB23, HB24, HB25, HB26, HB32, HB4, HBI1, HBP1, HBP5, HCEF1, HCF107, HCF153, HCF208, HD1, HDA08,
HDA18, HDA3, HDA6, HDA7, HDG1, HDG7, HDK, HDR, HEB1, HEC3, HEMA2, hemb2, HEME1, HEMG2, HIK, HINT4, HIP1, HIPL2, HIPP22, HIT1, HIT3, HKT1, HLECRK, HMA5, HMGB3,
HMGB4, HMT-1, HO3, HO4, HOL2, HOL3, HOS3-1, HPA1, HPT1, HR3, HR4, HRB1, HRD, HRGP1, HRS1, HSF A4A, HSFA8, HSFA9, HSI2, HSL1, HSL2, HSP17.6A, HSP23.6-MITO, HSP60, Hsp70-2,
HTA12, HTA13, HTB9, HTH, HVA22C, HVA22G, HVA22J, HXK1, HXK2, HXK3, HYD1, HYP1, I-2, IAA14, IAA18, IAA19, IAA2, IAA20, IAA28, IAA30, IAA34, IAA7, IAGLU, IAR4, IBM1,
IBS1, ICK3, IDA, IDD1, IDD12, IDD2, IDH-VI, IDH2, IDL1, IDL3, IDL5, IGMT1, IGMT2, IGMT3, IIL1, IKU2, ILA, ILL2, ILL3, ILR2, IMPA-7, IMS1, INT2, INT3, INT4,
IOS1, IP5PII, iPGAM1, iPGAM2, IPK1, IPK2a, IPP2, IPT4, IPT9, IQD18, iqd2, iqd21, IQD23, IQD24, IQD31, iqd33, Iqd4, IRE, IRE1A, IRT1, IRX1, IRX14-L, IRX15-L, ISI1, ISPD,
ISU1, IWS1, J3, JAL34, JAX1, JAZ1, JAZ12, JP630, KAC1, KAI2, KAT3, KCO3, KCS10, KCS12, KCS15, KCS17, KCS20, KCS4, KCS7, KEA4, KEU, Kin3, KIPK, KMS1, KPL,
KT1, KT2/3, KTI1, KU70, KU80, KUP10, KUP7, KUP9, La1, LAC10, LAC12, LAC13, LAC14, LAC17, LAC3, LACS3, LACS4, LACS7, LAG13, LAP6, LARP1c, LARP6a, LAZ5, LBD13, LBD21,
LBD22, LBD26, LBD32, LBD35, LBD40, LBD5, LBD8, LCAT3, LCB1, LCD, LCR12, LCR22, LCR23, LCR25, LCR29, LCR36, LCR37, LCR38, LCR39, LCR41, LCR43, LCR44, LCR47, LCR48, LCR50,
LCR59, LCR6, LCR60, LCR61, LCR62, LCR63, LCR75, LCR76, LCR82, LCR85, LCR86, LCR9, LCV1, LCV2, LCV3, LD, LDOX, LEA, LEA14, LEA3, LECRKA4.1, LECRKA4.2, LECRKA4.3, LEJ1, LETM2,
LFY, LHCA2, LHCB2.2, LHCB3, LHCB5, LHT2, LHT7, LHY, LigB, LIL3:1, LIP1, LLG3, LOG1, LOG2, LOG3, LOG4, LOG5, LOH1, LOJ, LOL1, LOL2, LON1, LOV1, LOX3, LOX6,
LPA1, LPAT4, LPAT5, LPPepsilon1, LPPepsilon2, LPR1, LpxD1, LQY1, LRB1, LRL2, LRX1, LSF1, LSH4, LSH8, LSM3A, LSM6B, LTL1, LTP12, LTP5, LUH, LUL3, LUL4, LURP1, LUT1, LUT2,
LYK4, LYK5, LYM2, LYM3, MAB1, MAF5, MAGO, MAML-4, MAP1B, MAP65-2, MAP65-4, MAP70-2, MAPKKK13, MAPKKK14, MAPKKK17, MAPKKK5, MC2, MC6, MC7, MCA2, MCM2, MDP40, MEA, MEB1, MEB2,
MED10A, MED6, MEE12, MEE14, MEE16, MEE32, MEE39, MEE4, MEE44, MEE47, MEE62, MEF3, MEI1, MEK1, MES13, MES14, MES15, MES19, MES4, MES6, MGD1, MGH3, MGT1, MGT5, MGT6,
MGT9, MIM, MIPS3, MIR156e, MIR157c, MIR158a, MIR166b, MIR166e, MIR167a, MIR167b, MIR168a, MIR168b, MIR169d, MIR169e, MIR169f, MIR169h, MIR169j, MIR169n, MIR171c, MIR173, MIR319a, MIR390a, MIR390b, MIR391, MIR393a,
MIR395e, MIR395f, MIR398a, MIR399a, MIR399f, MIR407, MIR426, MIR773a, MIR777, MIR778, MIR779, MIR780, MIR825, MIR828, MIR829, MIR834, MIR835, MIR839, MIR845a, MIR860, MIR862, MIR864, MIR870, MIZ1, MKK2,
MKK4, MKK8, MKS1, ML1, ML2, ML3, MLH1, MLO10, MLO12, MLO14, MLO15, MLO2, MLO4, MLO6, MLO7, MLP328, MLP329, MLP34, MLS, MMD1, mMDH2, MMZ2, MO1, MOB1-like, MORF4,
MOS11, MOT1, MPI7, MPK11, MPK17, MPK2, MPK20, MPK3, MPK4, MPK5, MPK6, MPK9, MPPBETA, MRPL11, MS2, mSFC1, MSI1, MSL6, MSR2, MSRB2, MSRB9, MT2B, mtACP2, MTHFR1, mtHsc70-1,
MTK, MTM2, MTN1, MTP11, MUB2, MUB4, MUB6, MUM2, MUR1, MUR4, MVD1, MYA2, MYB1, MYB10, MYB102, MYB106, MYB107, MYB108, MYB119, MYB12, MYB120, MYB15, MYB16, MYB17, MYB19,
MYB2, MYB23, MYB25, MYB26, MYB31, MYB37, MYB3R-3, MYB4, MYB41, MYB4R1, MYB58, MYB59, MYB6, MYB61, MYB64, MYB80, MYB9, MYB96, MYB98, MYC4, NAC001, NAC004, NAC005, NAC015, NAC016,
NAC020, NAC032, NAC038, NAC042, NAC044, NAC052, NAC062, NAC067, NAC070, NAC071, NAC074, NAC076, NAC094, NAC095, NAC101, NAC102, NAC2, NAD-ME1, NAD-ME2, NAI2, NAK, NANA, NAS2, NAXT1, NBR1,
NCBP, NCLPP7, NCS1, NDB4, NDF5, NdhM, NdhS, NDL2, NDT1, NEK4, Nek7, NF-YA4, NF-YB12, NF-YB2, NF-YB5, NF-YC3, NF-YC7, NF-YC8, NF-YC9, NFC5, NFD4, NFU1, NFU2, NGA1, NGA2,
NGA4, NHD2, NHL3, NHL8, NHO1, NHX4, NHX5, NiaP, NIMIN-2, NIP2;1, NIP3;1, NIP4;2, NIP5;1, NIP6;1, NIT2, NIT3, NLA, NodGS, NOF1, NOP56, NOV, NOXY2, NP1, nPAP, NPC1,
NPL41, NPR1, NPR3, NPR4, NPY3, NPY5, NRP1, NRP2, NRPB10, NRPB12, NRPB2, NRPB3, NRPB5, NRPB8A, NRPB9A, NRPD2B, NRPD4, NRPD7, NS1, NSF, NSI, NSL1, NSP2, NST-K1, NTM1,
NTMC2T4, NTMC2T5.2, NTMC2T6.2, NTRC, NTT1, NUC-L1, NUC-L2, NUDT10, NUDT20, NUDT22, NUDT4, NUDT5, NUDT6, NUDX1, NUDX25, NUDX27, NVL, NYE1, OASA1, OASA2, OASB, OASC, OBE1, OCT2, OCT3,
OCT4, OCT6, OFP16, OFP17, OFP2, OFP4, OFP8, OGG1, OLI2, OPCL1, OPR2, OPT6, OPT9, ORP1A, ORP3C, ORP4A, ORP4B, OSB3, OTP80, OTP81, OTP86, OVA5, OWL1, OXA1, OXS2,
OXS3, p24delta5, P4H2, P4H5, P5CS2, PA200, PAA1, PAB1, PAB2, PAH1, PAHX, PAKRP1, PAL1, PAM1, PAM68, PANK1, PANK2, PAO3, PAP1, PAP14, PAP6, PAP7, PAP9, PAPP2C, PAPS2,
PAPS3, PARG2, PARP2, PAT1, PBA1, PBCP, PBD1, PBL1, PBS2, PC-MYB1, PCB2, PCK1, PCN, PCS2, PDAT, PDE149, PDE312, PDE334, PDE337, PDF1.2c, PDF1.3, PDF1.5, PDIL1-2, PDIL1-3, PDIL1-4,
PDIL1-5, PDIL1-6, PDIL2-2, PDK, PDK1, PDLP4, PDS3, PDV1, PDV2, PDX2, PE11, pEARLI4, PEN2, PEN3, PEP7, PEPKR1, PEPR1, PER4, PER64, PERK10, PERK15, PERK9, PES2, PETC, PEX11A,
PEX11D, PEX19-1, PEX22, PFA-DSP3, PFI, PFK1, PG1, PGDH, PGGT-I, PGIP1, PGL4, PGLP2, PGM, PGR5-LIKE A, PGSIP1, PGSIP3, PGSIP4, PH1, PHB3, PHF1, PHO2, Phox3, PHS1, PHT1;1, PHT1;2,
PHT1;3, PHT1;4, PHT1;7, PHT1;9, PHT3;1, PHT3;2, PHT4;3, PHT4;6, PHYB, PI-4KBETA1, PI4K GAMMA 1, PI4K GAMMA 4, PIN7, PIP2A, PIP5K3, PIP5K6, PIP5K9, PIRL1, PIRL2, PIRL6, PIT1, PK1, PK1B, PK3, PKR2,
PLAT1, PLC1, PLC2, PLC9, PLDBETA1, PLDGAMMA1, PLDGAMMA3, PLIM2b, PLL1, PLL2, PLL3, PLL4, PLL5, PLP5, PME44, PMEI5, PMH2, PMT6, PNP-A, PnsB4, PnsL2, PnsL4, POD1, POLA2, Pol{lambda},
PP2-A12, PP2-A15, PP2-A3, PP2-A5, PP2-A7, PP2-A8, PP2-B1, PP2-B13, PP2-B2, PP2-B5, PP2-B6, PP2A-2, PP2C5, PP2C74, PP2CA, PP2CG1, PP5.2, PPa4, PPC1, PPC3, PPC4, PPCK2, PPD5, PPI1, PPI2,
pPLAIIIbeta, PPX2, PR1, PR4, PRA1.A3, PRA1.G2, PRAF1, PRD3, PRK1, PRL, PRMT4A, PRN, PROPEP2, PROPEP3, PROPEP4, PROT2, ProT3, PRP1, PRP39, PRP4, PRP40A, PRP40C, PRPL28, PRR2, PRR7,
PRS2, PRS3, PRX52, PRXCB, PRXR1, PSAD-2, PSAK, PSBW, PSD1, PSF1, PSF2, PSK1, PSK3, PSK6, PSKR1, PSKR2, PSRP3/1, PSY, PSY1, PSY1R, PTAC12, PTAC13, PTAC15, PTAC18, PTAC3,
PTAC9, PTEN1, PUB12, PUB13, PUB14, PUB17, PUB18, PUB22, PUB23, PUB25, PUB29, PUB43, PUB45, PUB54, PUM13, PUM23, PUM3, PUM6, PUMP1, PUP12, PUP14, PUP18, PUP19, PUP7, PUP8,
PUX2, PUX3, PVA12, PWP2, PYD2, PYE, PYK10, PYL3, PYL4, PYL7, PYRB, QSOX1, QUA1, QWRF6, QWRF7, QWRF9, RAB7A, RAB8C, RABA1b, RABA1e, RABA5a, RABA5d, RABA6a, RABA6b, RABG3c,
RABG3d, RABH1d, RABH1e, RAC6, RAD50, RAD51, RAD9, RALFL17, RALFL18, RALFL21, RALFL22, RALFL27, RALFL30, RALFL31, RALFL33, RANBP1, RAP2.10, RAP2.7, RAP2.9, RAPTOR2, RARE1, RAV2, RAX2, RbcX1, RBK2,
RBL1, RBL6, RBL7, RBOHA, RBOHD, RBP45A, RCD1, RCI3, RD28, RDH2, RDUF1, RDUF2, RECA1, RECA2, RECA3, RECQI1, RecQl3, REM1, REM22, RER1, RFC3, RFO1, RFR1, RGF1, RGF2,
RGF7, RGLG2, RGP3, RGXT2, RH39, RHA1, RHB1A, RHC1A, RHD3, RHF1A, RHL2, RHM1, RHS12, RHS19, RIN13, RIN3, RIN4, RING, RK1, RK2, RK3, RKD3, RKD4, RKF1, RKF2,
RKF3, RKP, RL1, RL5, RLK, RLK1, RLK4, RLP1, RLP12, RLP13, RLP14, RLP15, RLP16, RLP2, RLP20, RLP21, RLP22, RLP24, RLP27, RLP28, RLP30, RLP32, RLP33, RLP36, RLP38,
RLP4, RLP44, RLP46, RLP5, RLP51, RLP52, RLP53, RLP56, RLP7, RLP9, RNR1, RNS2, RNS3, ROC2, ROC4, ROF1, ROH1, ROL5, ROPGEF1, ROPGEF10, ROPGEF11, ROPGEF4, ROPGEF6, ROT3, RPA,
RPA70D, RPB5E, RPF2, RPK1, RPL10B, RPL12-C, RPL24A, RPL4, RPM1, RPS1, RPS11-BETA, RPS14, RPS15, rps15ab, RPS2, RPS4, RPS5B, RPS6, RPT2a, RPT2b, RPT5B, RPT6A, RR10, RR20, RR23,
RRA3, RRP41L, RRS1, RRTF1, RS31, RSH3, RSH4, RSW10, RSW3, RTFL11, RTFL4, RTFL7, RTL1, RTL2, RTV1, RUB1, RWA2, S6K2, SAC3B, SAC8, SAD2, SAE1A, SAE2, SAG20, SAG21,
SAG24, SAHH2, SAP10, SAPX, SAR1, SARA1A, SAUL1, SAUR21, SAUR29, SAUR63, SBH2, SBT3.12, SBT3.3, SC35, SCAR4, SCE1, SCL13, SCL14, SCL8, SCN1, SCPL12, SCPL15, scpl16, scpl18, SCPL19,
scpl21, scpl26, SCPL27, scpl28, scpl29, scpl33, SCPL45, scpl46, SCPL49, scpl6, SCR, SCRL12, SCRL21, SCRL25, SCRL26, SCRL8, SCRL9, SD1-29, SD2-5, SDG21, SDG29, SDG38, SDH1-2, SDH2-3, SDHAF2,
SDN1, SDN2, SDR3, SDR5, SE, SEC, SEC14, SEC15B, SEC1B, SEF, SEN2, SEP1, SERAT2;1, SERK4, SERK5, SERPIN1, SESA5, SETH2, SETH5, SETH6, SEX1, SGP1, SGR2, SGR9, SGT1A,
SHB1, SHH1, SHI, SHM4, SHM6, SIB2, SIEL, SIG2, SIGA, SIP1A, SIP2, SIS, SIZ1, SK 11, SK1, SK13, SK16, SK18, SK32, SK41, SKD1, SKdZeta, SKIP1, SKIP16, SKIP2,
sks10, sks11, sks15, sks16, sks4, SKS6, sks8, sks9, SLAH4, SLD2, SLK1, SLK3, SLP1, SLP2, SLY2, SMAP2, SMC5, SMC6A, SmD3, SMP1, SMT1, SMZ, SNAP33, SNL6, SNOR37-2,
SNRK2-8, SNRK2.7, SNRK2.9, SNX2b, SOBIR1, SOFL1, SOG1, SOL1, SOS4, SOS5, SOT12, SP1L3, SP1L4, SPD1, SPHK1, SPHK2, SPI, SPL, SPL1, SPL12, SPP1, SPP2, SPPL4, SPS1F, SPT42,
SPX1, SPX4, SQD1, SQD2, SQE6, SR1, SRF2, SRF3, SRF4, SRF5, SRF8, SRFR1, SRO5, SRS, SRS2, SRS5, SS1, SS2, SS3, SSE1, STE1, STN7, STO, STOP1, STP1,
STP4, STRS1, STT3A, STY8, SUB1, SUC2, SUC8, SULTR1;1, SULTR1;2, SULTR3;1, SULTR3;2, SULTR3;4, SULTR3;5, SULTR4;1, SUMO1, SUMO3, SUO, SUT2, SUVH4, SUVH7, SUVR1, SUVR2, SVL2, SVL5, SWEET2,
SWI3A, SWI3C, SWP, SYN1, SYN4, SYP111, SYP112, SYP121, SYP122, SYP125, SYP131, SYP32, SYP42, SYP52, SYP73, SYTD, SZF1, TAF11, TAF2, TAF4B, TAF6B, TAF8, TAG1, TAP46, TAPX,
TAS1B, TAS1C, TAS2, TAS3, TAT7, TBL10, TBL15, TBL2, TBL21, TBL23, TBL27, TBL39, TBL42, TBL45, TBP1, TCP14, TCP20, TCP4, TCP8, TDR1, TEJ, TEM1, TET10, TET12, TET13,
TET4, TET8, TFIIS, TFL1, TGA3, TGA4, TGA6, TGG1, TH8, THH1, THO1, THO7, THX, TI1, TI2, Tic32-IVa, Tic62, TIF3H1, TIFY8, TIM13, TIM9, TIP1, TIP4;1, TLP1, TLP10,
TLP9, TMKL1, TMM, TNO1, TO1, TOC34, TOC64-V, TOM22-I, TOM22-V, TOP1BETA, TOP3A, TOPP2, TOPP8, TOR, TOR1, TPC1, TPI, TPL, TPP, TPP2, TPPC, TPR1, TPR10, TPR12, TPR13,
TPR15, TPS10, TPS21, TRFL10, TRFL3, TRFL6, TRI, TRM18, TRM24, TRM3, TRM34, TRM82, TRP1, TRS120, TRX z, TRX-M4, TRX2, TRX5, TRY, TSB2, TSBtype2, TSD2, TSPO, TT1, TT10,
TT12, TT2, TT8, TTA1, TTA2, TTL3, TTL4, TTN1, TTR1, TUA4, TUB1, TUB2, Tudor1, TWD1, U12, U2.2, U2.5, U2.7, UAP56a, UBA 2, UBC1, UBC25, UBC33, UBC36, UBC9,
UBP1, UBP11, UBP16, UBP1B, UBP20, UBP21, UBP24, UCC2, UCC3, UCL1, UCP3, UF3GT, UGT71C1, UGT71C5, UGT71D1, UGT72B3, UGT72E1, UGT73B3, UGT73B4, UGT73B5, UGT73D1, UGT75B1, UGT76B1, UGT76C2, UGT76D1,
UGT78D2, UGT84A1, UGT84A2, UGT84A4, UGT84B1, UGT85A1, UGT85A2, UGT87A2, UGT88A1, UKL2, ULI3, ULP1A, ULP1B, UMAMIT10, UMAMIT15, UMAMIT37, UMAMIT45, UNE2, UPB1, UPF3, UPI, UPL1, UPS1, URE, UREF,
UREG, USP, USPL1, UTR1, UTr7, UVH1, UVH3, UVI4, UVR8, UXS3, UXS4, UXS5, UXS6, VAD1, VAMP711, VAMP723, VAMP724, VAMP725, VAP27-1, VAT1, VCL1, VDAC1, VDAC3, VFB2, VGDH1,
VHA-E3, VIK, VIM2, VLN4, VMA10, VPS25, VPS26A, VPS28-1, VPS35C, VPS37-1, VPS45, VPS46.1, VPS46.2, VPS60.1, VRN5, VSP1, VSR5, VSR6, VTC2, VTC5, VTE1, WAG1, WAK2, WAK3, WAKL1,
WAKL10, WAKL2, WAKL4, WAKL5, WAKL6, WAVE5, WAVH2, WDR5b, WHY1, WLIM2a, WNK4, WNK5, WNK7, WNK8, WOL, WOX14, WOX4, WRKY11, WRKY12, WRKY14, WRKY15, WRKY17, WRKY19, WRKY22, WRKY25,
WRKY26, WRKY27, WRKY29, WRKY3, WRKY30, WRKY31, WRKY33, WRKY35, WRKY36, WRKY40, WRKY41, WRKY42, WRKY45, WRKY47, WRKY50, WRKY51, WRKY53, WRKY55, WRKY58, WRKY62, WRKY7, WRKY72, WRKY8, WRKY9, WRR4,
WTF1, XBAT34, XBCP3, XDH1, XEG113, XGD1, XLG2, XPO1B, XRCC2, XRCC4, XRI1, XSP1, XT2, XTH12, XTH13, XTH18, XTH32, XTH33, Y14, YAO, YDA, YLS2, YLS7, YLS8, YLS9,
YSL2, YSL3, YSL4, YSL7, YUC8, YUC9, ZAC, ZAR1, ZAT11, ZAT7, ZEU1, ZF2, ZFHD1, ZFP1, ZFP4, ZFP5, ZFP8, ZIGA4, ZIP1, ZIP10, ZIP11, ZIP2, ZIP3, ZIP5, ZIP8,
ZIP9, ZPR1, ZPR4, ZWI
